Disease: newborn respiratory distress syndrome
Species: Caenorhabditis elegans
Database: Alliance of Genome Resources disease annotations
Description: A respiratory failure that is characterized by deficiency of the surfactant coating the inner surface of the lungs, by failure of the lungs to expand and contract properly during breathing with resulting collapse, and by the accumulation of a protein-containing film lining the alveoli and their ducts.
Identifier: DOID:12716
Synonyms: NEONATAL RESPIRATORY DISTRESS; Neonatal Respiratory Distress Syndrome; pulmonary hypoperfusion syndrome of newborn; respiratory distress syndrome of newborn
Parent terms: is a respiratory failure; is a lung disease; is a Premature Infant Diseases
Child terms with annotated genes: autosomal recessive distal hereditary motor neuronopathy 1 (2)
Evidence codes: IEA electronic annotation

Associated genes (19):
- abt-4 (ABC transporter domain-containing protein): implicated via orthology, IEA based on ABCA3 (Hsa)
- acy-1 (adenylate cyclase): implicated via orthology, IEA based on ADCY9 (Hsa)
- asic-1 (Degenerin-like protein asic-1): marker via orthology, IEA based on SCNN1B (Hsa)
- asic-2 (Degenerin-like protein asic-2): marker via orthology, IEA based on SCNN1B (Hsa)
- ceh-24 (Homeobox protein ceh-24): implicated via orthology, IEA based on NKX2-1 (Hsa)
- ctl-1 (Catalase-2): implicated via orthology, IEA based on CAT (Hsa)
- ctl-2 (Peroxisomal catalase 1): implicated via orthology, IEA based on CAT (Hsa)
- ctl-3 (Catalase): implicated via orthology, IEA based on CAT (Hsa)
- deg-1 (Degenerin deg-1): marker via orthology, IEA based on SCNN1B (Hsa)
- del-1 (Amiloride-sensitive sodium channel subunit alpha;Degenerin del-1): marker via orthology, IEA based on SCNN1B (Hsa) | implicated via orthology, IEA based on SCNN1A (Hsa)
- del-4 (Amiloride-sensitive sodium channel): implicated via orthology, IEA based on SCNN1A (Hsa) | marker via orthology, IEA based on SCNN1B (Hsa)
- hif-1 (Hypoxia-inducible factor 1;PAS domain-containing protein): implicated via orthology, IEA based on Epas1 (Mmu)
- hst-1 (Heparan sulfate N-sulfotransferase 1): implicated via orthology, IEA based on Ndst1 (Mmu)
- mec-10 (Degenerin mec-10): implicated via orthology, IEA based on SCNN1A (Hsa) | marker via orthology, IEA based on SCNN1B (Hsa)
- mec-4 (Degenerin mec-4): marker via orthology, IEA based on SCNN1B (Hsa) | implicated via orthology, IEA based on SCNN1A (Hsa)
- sod-1 (Superoxide dismutase): implicated via orthology, IEA based on SOD1 (Hsa)
- sod-5 (Superoxide dismutase): implicated via orthology, IEA based on SOD1 (Hsa)
- unc-105 (Degenerin-like protein unc-105): marker via orthology, IEA based on SCNN1B (Hsa)
- unc-8 (Degenerin unc-8): marker via orthology, IEA based on SCNN1B (Hsa) | implicated via orthology, IEA based on SCNN1A (Hsa)

Further genes annotated to more specific terms (2):
eri-7, Y106G6D.5
